SOX15 (SRY-box transcription factor 15)
Homo sapiens, ChEA3 tissue library, colon

Content: genes co-expressed with the factor in samples of this tissue

Co-expressed genes (300):
SYCE2, SEPHS1P6, MC5R, RP5-892F13.2, THUMPD3P1, RP11-130L8.3, RP11-566K19.5, CNOT6LP1, OR6R2P, FCRLB, SNX25P1, BANF1P3, RP11-61N20.3, BLZF2P, NPAS4, KCND1, HOXB4, RPL6P27, EEF1A1P31, SHMT1P1, KLHL26, CTD-2158P22.1, AC078899.1, RP11-270C12.3, FOXO6,
GDF10, NPM1P29, DLX2, SUMO4, RPS7P11, CTC-359D24.3, NF1P9, RP11-231C18.3, RP11-446E9.1, KCNA2, RPS7P1, GPX1P2, RNASE10, LVRN, FOXD3, C19orf44, TEX101, AC002310.11, GNAQP1, SLC2A3P4, RSL24D1P1, SYNGR3, TSSK3, QRICH2, CSDC2,
SSR4P1, TMEM86A, AL049829.1, GTF2IRD2P1, CAND2, PCDHB10, NUDT17, FAM120A2P, DLG2, BRD7P4, TUBE1, SLC2A9, TCEANC, EEF1A1P6, ZNF728, STON1-GTF2A1L, SUGT1P1, CUX2, HOXA1, ANKRD33B, THAP8, SPINDOC, LIPT2, C8orf58, H3-7,
LRRC42, NACC2, SRL, CTD-2554C21.1, TCAM1P, KCNAB1, ADAMTS8, SMPX, NFRKB, OLFM2, PRKCE, RPL21, RP11-492D6.3, ZNF579, VXN, RPL13AP25, ADAMTS17, RP11-15J10.1, POLB, SETP5, SETDB1, PEAK3, MICE, CD200R1, RP11-473P24.2,
RPL21P122, OSR2, DOK6, NMB, SNHG33, CLPB, LURAP1, CCNT1, RPS10P3, GOLGA8J, DIP2C, RP11-146N23.1, P2RY11, RPS4XP22, SPMIP8, H2AZ1, FRMPD1, SOX12, CEP83, LRRC23, MAPK4, RP11-51L5.7, PRDM6, CHRNB1, CROCCP3,
GNL1, IRF2BPL, ZNF174, POLG2, ARVCF, AF131216.1, CDON, THAP9, CTXN1, MEX3B, ZNF449, CTD-3105H18.16, RPL7P21, NUP153, ELP1, IFT46, PTPRVP, ANO2, AC006033.22, RP11-177C12.1, PPM1D, NCS1, CA11, RPL32P3, USP31,
RP11-488C13.1, SPATA33, PHF13, QTGAL, PCDHGB5, MAP3K14, MEX3C, COPRS, EFCAB7, EMC3-AS1, CBX6, DDX54, CTD-2192J16.24, FAM27E3, ZBTB2, ALOXE3, C10orf143, TRIM58, NOP58, CCDC102A, AP000936.1, RTL5, DUSP14, YWHAG, STAC,
RP11-308D16.2, ZNF274, ST3GAL3, CTPS1, PKD1P1, RANBP1, SIX5, IHO1, AGAP1, NTN1, CHRNA10, ZNF385B, DIPK2A, FOXD4L1, RPL23A, GPR141, TMEM81, NCKIPSD, BLMH, CFAP53, C3orf70, RP11-1167A19.6, NKX3-2, RP11-1012A1.4, GPLD1,
SETD6, SHC3, ZNF561, CCDC134, TRO, HIPK4, PRX, EID2, LONRF2, DYRK3, TMEM201, KRTDAP, PIP5K1A, RP11-723O4.3, TNFRSF10D, ZBTB44, HSPA4, RPS6KB1, HLCS, ABCB6, SLC19A2, TIMM44, RPF2, CBARP, SIMC1,
ZNF699, PLD6, IL17B, MSH4, CAMK2B, TXNL4A, BRF2, TGM1, MAF1, NINL, FOXD4, RPL7P23, RP11-174O3.1, CCNP, LYAR, ULBP3, OLFML2B, REXO2, NOP56, MPP3, CYP2U1, HSF2, SLC7A5P1, SENP3-EIF4A1, RBM43,
TMEM67, ALLC, BLTP3A, NR2C2AP, UCP3, GPR75, EDA, RBM14, ZNF474, DBR1, GPR3, RP11-113K21.3, ZNF211, CTD-2008P7.6, HDAC4, GJC1, DNLZ, BTG3, CABLES1, KLHL15, GHC-602D8.2, GTF2A1L, YWHAQP7, ZNF658B, SLC25A33,
AC024937.2, CNTF, TNPO2, RP11-959F10.6, SPACDR, ASB10, GARIN5B, GPX1P1, CLEC4E, MAGED4, EEF1DP8, RP11-2C24.5, FNDC7, NOTO, VHLL, HOATZ, ZFP28, GPR156, KLHL5, SPATA31H1, SLC25A20P1, TWF1P1, EBF4, ADAM5, EEF1A1P8
